Gene list: mediator complex
Organism: Homo sapiens
Source: Harmonizome dataset GO Cellular Component Annotations 2015
Set type: cellular component
A protein complex that interacts with the carboxy-terminal domain of the largest subunit of RNA polymerase II and plays an active role in transducing the signal from a transcription factor to the transcriptional machinery. The mediator complex is required for activation of transcription of most protein-coding genes, but can also act as a transcriptional corepressor. The Saccharomyces complex contains several identifiable subcomplexes: a head domain comprising Srb2, -4, and -5, Med6, -8, and -11, and Rox3 proteins; a middle domain comprising Med1, -4, and -7, Nut1 and -2, Cse2, Rgr1, Soh1, and Srb7 proteins; a tail consisting of Gal11p, Med2p, Pgd1p, and Sin4p; and a regulatory subcomplex comprising Ssn2, -3, and -8, and Srb8 proteins. Metazoan mediator complexes have similar modular structures and include homologs of yeast Srb and Med proteins. (Gene Ontology, GO_0016592)
Link: http://amigo.geneontology.org/amigo/term/GO:0016592

Genes (34):
- CCNC (cyclin C)
- CDK8 (cyclin dependent kinase 8)
- GLI3 (GLI family zinc finger 3)
- MED1 (mediator complex subunit 1)
- MED10 (mediator complex subunit 10)
- MED11 (mediator complex subunit 11)
- MED12 (mediator complex subunit 12)
- MED12L (mediator complex subunit 12L)
- MED13 (mediator complex subunit 13)
- MED13L (mediator complex subunit 13L)
- MED14 (mediator complex subunit 14)
- MED15 (mediator complex subunit 15)
- MED16 (mediator complex subunit 16)
- MED17 (mediator complex subunit 17)
- MED18 (mediator complex subunit 18)
- MED19 (mediator complex subunit 19)
- MED20 (mediator complex subunit 20)
- MED21 (mediator complex subunit 21)
- MED22 (mediator complex subunit 22)
- MED23 (mediator complex subunit 23)
- MED24 (mediator complex subunit 24)
- MED26 (mediator complex subunit 26)
- MED27 (mediator complex subunit 27)
- MED28 (mediator complex subunit 28)
- MED29 (mediator complex subunit 29)
- MED30 (mediator complex subunit 30)
- MED31 (mediator complex subunit 31)
- MED4 (mediator complex subunit 4)
- MED6 (mediator complex subunit 6)
- MED7 (mediator complex subunit 7)
- MED8 (mediator complex subunit 8)
- MED9 (mediator complex subunit 9)
- PPARGC1B (PPARG coactivator 1 beta)
- THRAP3 (thyroid hormone receptor associated protein 3)
